Organism: Mus musculus
Source: singleCellBase
Tissue: Blood

Markers, PMID 30283141 (6):
- Pglyrp1 (peptidoglycan recognition protein 1)
- Ltf (lactotransferrin)
- Mki67 (antigen identified by monoclonal antibody Ki 67)
- Stmn1 (stathmin 1)
- Lcn2 (lipocalin 2)
- Camp (cathelicidin antimicrobial peptide)

Cell type: Granulopoietic cells, Blood
Subtypes: Proliferating granulopoietic cells
Papers: Single-cell transcriptomics of 20 Mouse organs creates a Tabula Muris
